microRNA family: miR-381-3p (seed AUACAAG)
Species: Homo sapiens
Database: TargetScanHuman 8.0
Description: Members: hsa-miR-300 UAUACAAGGGCAGACUCUCUCU; hsa-miR-381-3p UAUACAAGGGCAAGCUCUCUGU
Method: default predictions from seed matches in 3' UTRs; a lower score predicts stronger repression

Cumulative weighted context++ score -0.4 or lower (8):
- MAGT1 (magnesium transporter 1)
- RAB2A (RAB2A, member RAS oncogene family)
- GPR34 (G protein-coupled receptor 34)
- RP1-170O19.20
- TRIM63 (tripartite motif containing 63)
- PTP4A1 (protein tyrosine phosphatase 4A1)
- CEP76 (centrosomal protein 76)
- GRM8 (glutamate metabotropic receptor 8)

Score from -0.4 to -0.2 (83):
ANO4, ARID4B, ATAD5, BCKDHB, BTBD1, BTF3L4, CARMIL3, CLCF1, CNOT7, CRISPLD1, CRK, CWC22, DCAF12, DMTF1, DVL2, EIF1, EN1, F3, FAM222A, FGF16, FILIP1L, FNBP4, FYTTD1, GPC6, GTF2A1,
HBP1, HNRNPL, HOXA9, HSPA13, ID2, IL15RA, ITGB1BP2, JAG2, KCNE3, LEF1, LMO3, LURAP1L, LZTS2, MATN2, NDUFAB1, NFKBIA, NHLH2, NKX2-8, NTN4, ORC4, PAN3, PARD6B, PCDH8, PDAP1, PDGFC,
PLPP3, PNRC1, PPM1D, PPP1R14C, PPP6C, PRDM12, PRMT6, PSIP1, RAB11FIP2, RAB30, RAD51L3-RFFL, RAP2C, RNF149, RRP15, SENP6, SGO1, SLC35A5, SPTSSA, SYT11, TAF3, TM4SF1, TP53BP1, TUT4, UBE2E2, VAMP1,
VASH2, VMA21, WEE1, YTHDC1, ZBTB22, ZFAND3, ZFPM2, ZNF521

Score weaker than -0.2, or not scored (741):
NFIC, ADGRL1, LRP6, CXXC4, FBXL3, ACBD5, KRAS, ZC3H4, KCNH1, TMEM184C, NT5DC4, MARK1, DPP8, VCAM1, KCTD12, ANO1, RNF125, NUP37, EIF3A, ACVR2B, PDE1C, PIP4K2B, CBL, SLMAP, RALGPS1,
SLC6A17, HOXA13, DENND2C, UBE2W, ZMYND11, FAT3, WAPL, DNAJB14, PTBP3, NUDT4, SALL1, PPP1R3F, SLC71A2, SHANK2, MMGT1, OSBPL10, RAB10, MAML2, NFAT5, MBNL1, PHIP, PRRC2A, ID1, ZFHX3, CR1,
PFKFB3, FAM241A, KDM7A, SH2B3, ORC2, HIP1, KPNA6, SLC4A5, PPIL4, KAT6B, SPRED1, VPS29, ESR1, KLF10, ELOVL7, FAM168B, KCNH5, KDM5B, CRTC3, TTBK2, RRAS2, RBM12B, MXI1, LANCL3, SNX27,
CREBRF, WDR91, CNKSR3, FAXC, SLC35F5, BAZ1B, NR5A2, SLK, RCAN2, MEIS2, TMEM68, TXNDC5, G3BP1, CRTC1, TET3, PTCHD3, GPRIN3, FKBP5, HMGXB4, CLCN5, HSDL2, EPHB4, SELENOK, ABCD3, APBA1,
SIRPA, NRXN1, TBC1D4, RPL35A, MED14, NFATC2, PPP2R2C, DYRK3, CAND1, LEPROTL1, POU4F1, SCAMP1, NCOA2, JPH3, JAK2, FOXJ3, RGS17, EIF4A1, SLC8A1, HEATR5A, CBX5, ARHGAP20, SPAST, SORBS1, SRSF10,
BCLAF3, GOLGA2, SAMD12, RPRD1A, SLC18A2, HAT1, CADM1, UNC79, ST6GAL2, KDSR, LRRC1, DIO2, ZNF697, DDX6, ZMYM6, DGKH, PDCL, SCX, ARAP2, VSNL1, NR3C1, AGPAT3, GDF11, HECTD1, GAD1,
IL1RAPL1, SNX29, AZIN1, MED13L, CDYL2, ANK3, ERF, KIF11, GABRB3, ZNF236, DCAF10, SPRY1, KIAA0408, GREB1, RBFOX2, RFX1, NFIA, STK38L, SCIN, GAS2, HACD2, ZBTB20, RAPGEFL1, RHOQ, PPP4R3B,
RHBDD2, TGFB3, STYX, KCNQ3, NKRF, THBS1, TWIST1, APP, UBE4A, WAC, ZBTB38, RELCH, NOTCH3, DKK3, XKR7, NLK, RP11-47I22.4, AMER2, CSNK2A1, COL25A1, BCL11B, DLGAP2, CLDN1, MSL2, TSC22D1,
ZMYM4, NRXN3, GRK5, LYSMD3, AC012215.1, CASD1, ASPHD2, NCKAP1, MTSS1, IREB2, SPRY4, MOSMO, EIF4G2, TLN2, HNRNPA1, KLF3, TECTB, SP8, PBX1, CLSPN, LIG3, USF3, CDC37L1, SPINDOC, SEPTIN11,
STOX2, DCAF7, PSD3, UBXN2B, ICE1, SMO, HCN4, TCERG1, UNC119B, CCDC30, MMAB, ABRAXAS1, PCNP, LRRC58, HNRNPD, HOXC8, TASOR, IMPACT, VAV3, SNRK, TM7SF3, PKIA, SCARB2, UBE3A, CORO1C,
KCNE4, LRRC4, NSD1, GLS, SIK2, KCTD3, SMARCA5, PPP2R5E, PLXNA4, GRM5, KLF12, TMEM259, KIN, MCL1, FYN, MXD1, SPRY3, HGF, PDE7B, DCBLD2, COL3A1, FA2H, CCNA2, TMEM39A, SLC7A1,
KANSL1, MITF, FAM117A, RNF34, SLITRK3, SORL1, TEAD1, WNT5A, ITCH, RIC1, HIPK1, EPC1, SBNO1, SLC6A8, SPPL3, GJA9, TENT5A, CGGBP1, TBC1D15, CNOT2, NBEA, SOX2, TSC22D2, VCAN, FBXL18,
SMIM14, PSD2, SLC25A24, USP1, SLC4A4, FGF7, MAP3K2, SKIL, RNF11, NR2C2, RNF114, ARHGAP44, TMEM170B, KIF1B, KIF3A, KMT5B, EPB41, NEUROD1, HIC1, RNF40, TPD52, MEGF9, PPP1R2, PIK3C2B, PPM1L,
BRD4, KCTD15, EEA1, ZNF652, AGO3, HOOK3, UBE2F, SLC25A53, RNF111, BTG1, BAMBI, SLC25A16, CILK1, TFAP2B, FOSL2, KLF16, FBXO45, MALT1, CUL3, GIN1, STK40, MAVS, RIMKLB, CRACD, ASF1B,
ZNF384, PNN, ITGA6, DNALI1, KCNJ3, MMP24, PRICKLE2, CYP7B1, CDC42BPA, SATB1, OSBPL3, DDHD1, TENM1, SLAIN2, BNC2, MSRB3, REL, CUX2, HACE1, USP34, HIPK2, VCF2, SOCS5, ZDHHC23, UNC5D,
GRIN2A, HMGB1, AAK1, EMSY, MARCHF1, PDE10A, EIF4G3, LIN7C, RAP1GDS1, BMPR2, BDNF, GRAMD4, GPC1, NCAM2, ZBTB16, BIRC6, PPP2R2D, GRIN3A, TAFA5, VCPIP1, FSCN1, RBPJ, STK24, PHACTR4, PM20D2,
CSTF2, GRIA1, RBM24, DOCK11, GTF2I, TRPM7, APC, GNB4, LARP1, BCL2L11, RORB, TRERF1, ACSL3, FRS2, MED6, YY1, AGFG1, ATP2A2, ADNP, UBR1, CMTM4, RETREG3, RNF2, PCYOX1, NPR3,
AKNA, RAB11FIP1, ARHGAP24, BMPR1A, IQSEC2, RPL22, RSF1, CTNNA2, RC3H1, CLOCK, ADGRA3, FAM184B, SMOC1, NASP, ROCK2, GMEB1, DCLK3, GDAP2, ZDHHC2, RFFL, PRPF38B, KDM2B, ZBTB49, MYCBP, DGKD,
NRF1, RASGEF1A, PDS5B, RNF144A, PCSK2, EML5, PI15, STRBP, APPBP2, AP1AR, CHTOP, ZSWIM4, CHD2, KLF7, PATL1, SNX9, MID2, RFX3, GAPVD1, RNF216, PTBP1, R3HDM2, ASXL2, USP15, FGF1,
ETS1, MN1, ITM2C, CADPS2, MTF1, CTU2, RRN3, DCC, JPH1, UBR5, NAMPT, CHMP1B, SLC34A2, PIWIL2, ST8SIA2, PHF21A, MED13, XPO7, SCAF8, SETX, STX7, ELF2, SLC30A4, LRFN1, PTMS,
AC074091.13, ZFYVE21, TMED7, SPEN, EXO1, SUV39H2, DAG1, MARCKS, NEXMIF, RAB39B, FRMD4B, KHDRBS1, PURB, RAB6B, WWC1, SLC38A1, CNNM4, FLJ27365, INSIG2, RNF217, PRPF8, DAGLA, MFN1, NRP2, GRIN2B,
SBF2, TRPC4, PCDH7, ROCK1, MCC, ARHGEF33, NUDT11, EMP2, EXOC8, SGTB, SOX4, CCNY, DLL4, POU3F3, CREBZF, ANKRD12, PAPOLG, C15orf61, TNS3, SRSF9, LARP4B, PALS2, IPO7, TM4SF4, PIK3C3,
SLC44A1, CDC73, IER5, NUCKS1, MAFG, PLEKHA6, ELOVL2, TVP23B, DDR2, SEMA6D, SRSF1, VLDLR, HMGB2, TAOK1, CCAR2, LHX5, UBE2B, KLHL15, AKAP12, EBF1, ZBTB39, SP1, WASF3, GLUL, SP5,
CFTR, PCGF3, LRRC8B, USP46, NHS, HNRNPR, SCAI, SP9, COL13A1, FAM199X, BMPER, DR1, DENND2B, HOXD12, JADE2, SERTAD4, LAMA4, UBXN7, APPL1, RAB11B, CBX8, ATRN, CHD4, CSRNP3, EPB41L1,
BHLHE40, ZNF532, MAP4, DHX40, ARK2N, NACC2, BTBD7, SYVN1, MTMR12, GRHL1, RPRD1B, HMGCR, CHD9, ANKHD1, SUGT1, PRR12, ZNF292, RYBP, MGA, FZD3, ADAMTSL3, SDC2, GFRA1, MYCBP2, EML1,
ATP6V0A2, ZNF740, DENND4C, THUMPD1, HCN1, ERBB4, GNA11, NECTIN1, CEP41, FAM107B, GOLGA1, CCNK, ZNF592, RNF152, TIAL1, VAPA, NBEAL1, OTUD3, MARCHF6, COL11A1, PDS5A, DLC1, ANKRD50, ST6GALNAC3, QTMAN,
GABRB1, ARHGAP35, TRIO, UBN1, SP2, PPP1R10, CTBP2, SFRP2, PHF2, ITM2B, SYNGR3, NUP35, GTF2E1, CECR2, SELE, GATAD2A, HCFC2, MTCL3, NFYB, KMT2E, RAP1A, TCF3, MAGI1, CREB1, NUFIP2,
LCOR, TMEM168, AFF1, EXT1, FGFR2, MNX1, TAF4B, RPS6KA3, VCL, DEK, TRIM26, ATXN7L1, SYF2, XPR1, NKX6-1, PRKG1, INSIG1, GAS1, DCUN1D1, RRAGD, PPM1A, GRHL3, MSANTD4, XIAP, PEX13,
GPR37, PPP1CB, ETS2, R3HDM1, HMGN2, BNC1, AFF3, EPS8, GOLM1, MLLT6, ABI3BP, GABRG1, AFF4, RIT1, CYFIP1, CCND2, RNF24, MAN1A2, HMBOX1, FLRT3, CLIP3, CACNA1C, SEPHS1, ZC3H11A, SRGAP2,
ZBTB14, CNBP, CPNE2, LIPG, ARIH1, ELK4, HHIP, CREBBP, KPNA3, OSBP, THRB, DCUN1D3, CHD1, FOXP2, ACTR3, NFASC
